Gene set: morphogenesis of embryonic epithelium (GO:0016331)
Species: Caenorhabditis elegans
Database: WormEnrichr library GO Biological Process AutoRIF Predicted zscore
Set type: genes predicted for the term from their co-expression with genes already linked to it

Genes (200):
aat-3, aex-3, afd-1, agr-1, ajm-1, alg-1, apa-2, apl-1, arrd-4, atf-2, atgp-1, attf-4, B0198.3, bam-2, C06B8.7, C08G9.2, C11E4.6, cam-1, cbp-1, cdh-1, cdh-3, cdh-4, cdh-5, cdh-9, ced-11,
ceh-20, cfi-1, chd-3, chd-7, che-3, chts-1, clc-8, clec-78, cnt-2, coh-1, col-121, col-76, col-99, crb-1, cutl-28, D2005.6, daf-19, daf-3, ddr-1, ddr-2, dep-1, dex-1, dgn-1, din-1, dip-2,
dlg-1, dpy-17, dpy-21, dpy-22, dpy-27, dys-1, ebax-1, efn-4, egl-19, egl-30, egl-46, elks-1, ephx-1, epi-1, F07C6.4, F10G8.8, F11D5.1, F14B4.1, F25F8.1, F26F12.3, F33G12.6, F39C12.1, F43B10.1, F46H5.4, F47G4.4,
F52G3.1, F53B3.3, F53B3.5, fhod-1, fln-2, fmi-1, fmil-1, frm-5.1, gap-2, gck-4, gei-4, gei-8, gogo-1, grdn-1, hbl-1, hlb-1, hmr-1, hst-3.2, hum-4, ifa-3, igcm-1, igcm-2, igcm-3, jac-1, jmjd-3.1,
K09F5.6, klc-2, lam-1, lam-2, ldb-1, let-526, lgl-1, lin-17, lin-59, lrch-1, lrk-1, lron-11, lrp-2, mab-20, madd-2, magi-1, max-1, mig-10, mig-15, mig-38, mig-6, miz-1, myrf-2, nab-1, ncam-1,
ncx-3, nlr-1, noah-2, nsy-1, osg-1, pha-4, plx-1, plx-2, pqn-41, ptp-1, ptp-3, ptr-25, ptrn-1, R03H10.2, R09E10.5, rga-2, rga-9, rhgf-2, rig-1, rpm-1, rrc-1, rsf-1, sax-3, scd-1, sdn-1,
sec-16A.2, set-16, set-19, shn-1, slo-1, sma-1, sma-9, spc-1, src-1, sup-26, sup-37, syd-1, syd-2, syd-9, syg-1, syg-2, T19C4.1, T28D6.4, tag-278, ten-1, tln-1, toca-1, tol-1, ttx-1, ttyh-1,
unc-33, unc-44, unc-5, unc-53, unc-6, unc-70, unc-73, unc-83, vab-1, vab-10, vab-3, W01C8.5, W03G11.4, wdfy-3, Y39G10AR.11, Y43F8C.3, Y64G10A.7, Y67D8C.9, Y75B8A.6, zag-1, zfh-2, zfp-1, ZK287.1, zoo-1, ztf-6
